# GO0045494 photoreceptor cell maintenance

Organism: Mus musculus
Source: miEAA, miRWalk GO mature

microRNAs (11):
- mmu-miR-34b-5p
- mmu-miR-223-3p
- mmu-miR-425-5p
- mmu-miR-9-5p
- mmu-miR-124-3p
- mmu-miR-122-5p
- mmu-miR-19b-3p
- mmu-miR-324-3p
- mmu-miR-26a-5p
- mmu-let-7b-5p
- mmu-miR-362-5p
